Organism: Mus musculus
Source: CellMarker 2.0
Tissue: Cochlea
Condition: normal

Marker genes (2):
- Slc26a5 (solute carrier family 26, member 5): experiment (PMID 30865901)
- Ocm (oncomodulin): experiment (PMID 30865901)

Cell type: Outer hair cell, Cochlea
Papers: Insights into the Biology of Hearing and Deafness Revealed by Single-Cell RNA Sequencing. Cell reports 2019 (PMID 30865901)
